Organism: Danio rerio
Source: ZFIN single-gene phenotypes, by affected structure or process
Aspect: molecular function

Genes whose perturbation gives this phenotype (1):
- bptf (bromodomain PHD finger transcription factor): (process quality) TU + MO2-bptf + MO3-bptf ZDB-PUB-150605-3

Phenotype: ATP-dependent histone chaperone activity
Binding to and carrying a histone or a histone complex to unload or deposit it as a nucleosome, driven by ATP hydrolysis.
Identifier: GO:0140674
Parent terms: is a catalytic activity, acting on a protein; is a ATP-dependent chromatin remodeler activity; is a histone chaperone activity
